MP_ABNORMAL_MYOCARDIAL_FIBER_DIAMETER
Mus musculus, MSigDB 2026.2.Mm, Mammalian Phenotype Ontology

any anomaly in the width of the cross-sectional distance along the short axis of the myocardial fiber

Exact source: MP:0015066

Members (10):
Aars1, Actc1dt, Csrp2, Cxadr, Esr2, Ier3, Lemd2, Lep, Ppp3r1, Xirp1
